GeneRIF Biological Term Annotations
Organism: Homo sapiens
Source: Harmonizome
Statements describing functions of genes distilled from biomedical publications

DAXX, ERCC2 (transcriptionassociated)
HOXB5, HOXB8 (siterelated)
HNF1B, PCBD1, PKHD1 (factor1beta)
KCNK18, PTPN6 (leukemiaslymphomas)
MEFV, TNFRSF1A (ivs330ga)
SERPINB3, SERPINB4, STAT3, STAT6 (b3b4)
AKAP7, PRKCA, PRKCB (localizationfunction)
PURG, WRN (terminationpolyadenylation)
KCNQ1, PAH (ivs12)
IL33R, IL33 (linebased)
APOH, ERRFI1, F8 (domaindeleted)
CCL20, CCR6, NGFR, TLR4 (signalinginduced)
CBL, CSF1R, HOXA9, RUNX1T1 (leukemiam2)
H2AX, KAT5, RUVBL1 (tip60nua4)
GJB2, GJB6 (earlierafter)
CCL2, CCR2 (levelsour)
PRL, PRLR (formationrepair)
CCN2, GPX1, TGFB1 (factorbeta1ctgf)
HEPH, MUC1, MUC3A (membranetethered)
SUMO1, TRIM5 (b302spry)
ADGRE5, HDAC9, HLA-DQB1, HLA-DRB1, IL6R (responserelated)
PAX2, SALL4 (okihiro)
BPIFB1, TP53 (lungspecific)
BCL2, BIRC5 (ofuterine)
FUS, MAPT, OPTN, SQSTM1, TARDBP (proteinopathy)
KAT5, RRM1, TP53 (tip60dependent)
ABCB1, MVP (leukemiaol)
RGS7, ZDHHC2 (familybinding)
ACKR1, TLR4 (cellsmm3)
NPFFR1, NPVF (gpr147)
